Phenotype: premature death (part 2 of 3)
Species: Mus musculus
Database: Mouse Genome Informatics, Mammalian Phenotype annotations of single-gene genotypes
Description: death after weaning age, but before the normal life span (Mus: after 3 weeks of age)
Identifier: MP:0002083
Synonyms: abnormal survival/ lethality; reduced life span; reduced lifespan; short life span; shorter life span; survival: premature death
Parent terms: is a abnormal survival
Child terms with annotated genes: pregnancy-related premature death (23); decreased tumor-free survival time (21); sudden unexpected death in epilepsy (1)

Genes whose perturbation gives this phenotype, continued:
- Edn2: Edn2<tm1Ywa>/Edn2<tm1Ywa> PMID:23676500; Edn2<tm1Ywa>/Edn2<tm1Ywa> PMID:24763822
- Pik3c2a: Pik3c2a<Gt(OST288105)Lex>/Pik3c2a<Gt(OST288105)Lex> PMID:20974805
- Stx1b: Stx1b<tm1.1Sud>/Stx1b<tm1.1Sud> PMID:18703708
- Nfkb2: Nfkb2<tm1Brv>/Nfkb2<tm1Brv> PMID:9314550; Nfkb2<Lym1>/Nfkb2<Lym1> PMID:18025196
- Ikzf3: Ikzf3<tm1Kge>/Ikzf3<tm1Kge> PMID:12574333
- Ifng: Ifng<tm1Ts>/Ifng<tm1Ts> PMID:12093877
- Drd2: Drd2<tm1Schm>/Drd2<tm1Schm> PMID:10391470
- Lama5: Lama5<tm3Jhm>/Lama5<tm3Jhm> PMID:16790509; Lama5<tm3Jhm>/Lama5<tm3Jhm> PMID:20150535
- Lyn: Lyn<tm1Tya>/Lyn<tm1Tya> PMID:7584145
- Col4a5: Col4a5<tm1Yseg>/Col4a5<+> PMID:15153557; Col4a5<tm1Yseg>/Y PMID:15153557; Col4a5<em1Keha>/Y PMID:30582011
- Hbegf: Hbegf<tm2Mek>/Hbegf<tm2Mek> PMID:14597776; Hbegf<tm1Dcl>/Hbegf<tm1Dcl> PMID:12773386; Hbegf<tm1.1Mek>/Hbegf<tm1.1Mek> PMID:12621152
- Dst: Dst<tm1Efu>/Dst<tm1Efu> PMID:7736575; Dst<dt>/Dst<dt>; Dst<dt>/Dst<dt> PMID:133598; 4 more
- Sox10 (SRY (sex determining region Y)-box 10): Sox10<gt>/Sox10<gt> PMID:3855546; Sox10<gt>/Sox10<gt> PMID:25399070
- Iac: Iac/Iac<+> PMID:7035547
- Cbs: Cbs<tm1Unc>/Cbs<tm1Unc> PMID:15386278
- Clcn1: Clcn1<adr>/Clcn1<adr> PMID:10628777
- Enpp1: Enpp1<ttw>/Enpp1<ttw> PMID:7344126; Enpp1<ttw-Ham>/Enpp1<ttw-Ham> PMID:24770645
- Jak2: Jak2<tm1.2Ble>/Jak2<+> PMID:20541703; Jak2<tm1.1Jlvl>/Jak2<tm1.1Jlvl> PMID:20472827
- Adam17: Adam17<tm1Imx>/Adam17<tm1Imx> PMID:9812885; Adam17<tm1Srj>/Adam17<tm1Srj> PMID:20603312
- gro69: gro69/gro69
- Wwtr1: Wwtr1<tm1Whun>/Wwtr1<tm1Whun> PMID:17251353; Wwtr1<tm1Benj>/Wwtr1<tm1Benj>
- Sh3pxd2a: Sh3pxd2a<Gt(OST445753)Lex>/Sh3pxd2a<Gt(OST445753)Lex> PMID:25259869
- Mcoln1: Mcoln1<tm1Sasl>/Mcoln1<tm1Sasl> PMID:17924347
- nma: nma/nma PMID:11003693
- Cdon: Cdon<tm1Rsk>/Cdon<tm1Rsk> PMID:16648472; Cdon<tm2Rsk>/Cdon<tm2Rsk> PMID:16648472
- Cplx1: Cplx1<tm2Bros>/Cplx1<tm2Bros> PMID:11163241
- Noto: Noto<tc>/Noto<tc> PMID:13837681
- Twsg1: Twsg1<tm1Nosa>/Twsg1<tm1Nosa> PMID:12665593; Twsg1<tm1.1Mboc>/Twsg1<tm1.1Mboc> PMID:15013800
- Prop1: Prop1<tm1Sac>/Prop1<tm1Sac> PMID:15459176; Prop1<df>/Prop1<df> PMID:15459176
- Cacna2d2: Cacna2d2<du-3J>/Cacna2d2<du-3J>; Cacna2d2<tm1Svi>/Cacna2d2<tm1Svi> PMID:15331424; Cacna2d2<du-td>/Cacna2d2<du-td>; 1 more
- Gfus: Gfus<tm1Jbl>/Gfus<tm1Jbl> PMID:12186857
- Fus: Fus<tm1(DDIT3)Dron>/Fus<tm1(DDIT3)Dron> PMID:10654943; Fus<tm1.1Emcf>/Fus<+> PMID:29053787
- Hmox1: Hmox1<tm1Poss>/Hmox1<tm1Poss> PMID:9380735; Hmox1<tm1.2Gkl>/Hmox1<tm1.2Gkl> PMID:19398754
- Kcna2: Kcna2<Pgu>/Kcna2<Pgu> PMID:20696761; Kcna2<m1Btlr>/Kcna2<m1Btlr>
- Tyl: Tyl/Y
- Rassf1 (Ras association (RalGDS/AF-6) domain family member 1): Rassf1<tm1.2Brd>/Rassf1<tm1.2Brd> PMID:16135822
- Sha: Sha/Sha
- Mitf (melanogenesis associated transcription factor): Mitf<Mi-Or>/Mitf<Mi-Or>
- Thrb: Thrb<tm1Df>/Thrb<tm1.1Syc> PMID:15231697; Thrb<tm1.1Syc>/Thrb<tm1.1Syc> PMID:15231697
- Chd7 (chromodomain helicase DNA binding protein 7): Chd7<Coa1>/Chd7<+> PMID:22658483
- Ins2: Ins2<Akita>/Ins2<+> PMID:16604193; Ins2<Akita>/Ins2<Akita> PMID:11981430; Ins2<C95S>/Ins2<C95S> PMID:17303807; 1 more
- Mus81: Mus81<tm1Raz>/Mus81<tm1Raz> PMID:15205536; Mus81<tm1Raz>/Mus81<+> PMID:15205536
- Apaf1: Apaf1<tm1Her>/Apaf1<tm1Her> PMID:10656767
- Rhbdf1: Rhbdf1<tm1.1Mfm>/Rhbdf1<tm1.1Mfm> PMID:23969955
- Epm2a: Epm2a<Tg(TcraK,TcrbK)TG-BFlv>/Epm2a<+> PMID:16959610
- Scn1a: Scn1a<tm1Wac>/Scn1a<+> PMID:16921370; Scn1a<tm1Kzy>/Scn1a<+> PMID:17537961; Scn1a<tm1Wac>/Scn1a<+> PMID:17881658; 6 more
- Mdfic: Mdfic<em1Nlh>/Mdfic<em2Nlh> PMID:35235341
- Ackr3: Ackr3<tm1.1Fma>/Ackr3<tm1.1Fma> PMID:17804806
- Dnajc3: Dnajc3<tm8663Wcl>/Dnajc3<tm8663Wcl> PMID:15793246
- Meg3: Meg3<tm1Kono>/Meg3<+> PMID:19264764
- Tank: Tank<tm1Aki>/Tank<tm1Aki> PMID:19668221
- Itpr1: Itpr1<m1Asb>/Itpr1<opt> PMID:17590087; Itpr1<m1Asb>/Itpr1<m1Asb> PMID:17590087
- Pgam5: Pgam5<tm1d(EUCOMM)Wtsi>/Pgam5<tm1d(EUCOMM)Wtsi> PMID:26582950
- Ncoa3: Ncoa3<tm1Jxu>/Ncoa3<tm1Jxu> PMID:16675958
- Trim37: Trim37<Gt(RRO307)Byg>/Trim37<Gt(RRO307)Byg> PMID:27044324
- Ptprc: Ptprc<tm1Weis>/Ptprc<+> PMID:11163182; Ptprc<tm1Weis>/Ptprc<tm1Weis> PMID:11163182
- Ecm1 (extracellular matrix protein 1): Ecm1<tm1Bsun>/Ecm1<tm1Bsun> PMID:21217760
- Hephl1: Hephl1<cw>/Hephl1<cw> PMID:6092692
- Mapk3: Mapk3<tm1Gpg>/Mapk3<tm1Gpg> PMID:17709754
- Gars1: Gars1<Nmf249>/Gars1<+> PMID:16982418
- Hnf1a: Hnf1a<tm1Mya>/Hnf1a<tm1Mya> PMID:8598044; Hnf1a<tm2Mya>/Hnf1a<tm2Mya> PMID:8598044
- Sav1: Sav1<tm1Dlim>/Sav1<tm1Dlim> PMID:20404163; Sav1<tm1Dlim>/Sav1<+> PMID:20404163
- Pcgf2: Pcgf2<tm1Hko>/Pcgf2<tm1Hko> PMID:8625838
- Spef2: Spef2<bgh>/Spef2<bgh> PMID:21715716
- Hrc: Hrc<tm1.1Desa>/Hrc<tm1.1Desa> PMID:28859293
- Mdga2: Mdga2<Tg(Prnp-PFN1*G118V)838Kiaei>/Mdga2<+> PMID:28040732
- Hadhb: Hadhb<m1Ytc>/Hadhb<m1Ytc> PMID:17116638
- Clec16a: Clec16a<curt>/Clec16a<curt>
- Chchd10: Chchd10<em8Lutzy>/Chchd10<em8Lutzy> PMID:30877432; Chchd10<em8Lutzy>/Chchd10<+> PMID:30877432; Chchd10<em3Dpn>/Chchd10<em3Dpn> PMID:35700042
- Atp2b1: Atp2b1<Tg(Thy1-CHMP2B*)1Rene>/Atp2b1<+> PMID:27329763; Atp2b1<Tg(Thy1-CHMP2B*)1Rene>/Atp2b1<Tg(Thy1-CHMP2B*)1Rene> PMID:27329763
- Hat1: Hat1<tm1.1Mrpa>/Hat1<+> PMID:31290578
- Cox7a1: Cox7a1<tm1Hutt>/Cox7a1<tm1Hutt> PMID:22119795
- Grin1: Grin1<tm1.1Phs>/Grin1<+> PMID:10729336
- Mcm4: Mcm4<chaos3>/Mcm4<chaos3> PMID:20838603
- Aspa: Aspa<nur7>/Aspa<nur7> PMID:26511242; Aspa<tm1Mata>/Aspa<tm1Mata> PMID:10894262
- Ptprd: Ptprd<tm1Yiw>/Ptprd<tm1Yiw> PMID:10856223
- Mecp2: Mecp2<tm1Jchr>/Y PMID:15492925; Mecp2<tm1Hzo>/Y PMID:12160743; Mecp2<tm1.1Jae>/Y PMID:11242118; 22 more
- Slc1a2: Slc1a2<tm1Kta>/Slc1a2<tm1Kta> PMID:9180080
- Sptbn4: Sptbn4<qv-lnd2J>/Sptbn4<qv-lnd2J>; Sptbn4<qv>/Sptbn4<qv>
- Des: Des<tm1Cap>/Des<tm1Cap> PMID:10591032
- Slc12a2: Slc12a2<em1Dlp>/Slc12a2<em1Dlp> PMID:31655271
- Cetn2: Cetn2<tm1.1Wbae>/Y PMID:24790208
- Irf2: Irf2<tm1Mak>/Irf2<tm1Mak> PMID:8402903
- Psap: Psap<tm2Suz>/Psap<tm2Suz> PMID:11371512; Psap<tm1Juma>/Psap<tm1Juma> PMID:15345707; Psap<tm1Ggb>/Psap<tm1Ggb> PMID:17353235; 4 more
- Musk: Musk<tm1.1Vwi>/Musk<tm2Vwi> PMID:18718936
- Prkcd: Prkcd<tm1Qxu>/Prkcd<tm1Qxu> PMID:11976686; Prkcd<tm1Qxu>/Prkcd<tm1Qxu> PMID:21576825
- Zfp148: Zfp148<tm1Djl>/Zfp148<tm1Djl> PMID:16517939; Zfp148<Gt(XB878)Byg>/Zfp148<Gt(XB878)Byg> PMID:23405202
- Trp53bp1: Trp53bp1<tm1Jc>/Trp53bp1<tm1Jc> PMID:12640136
- Ppt2: Ppt2<tm1Hof>/Ppt2<tm1Hof> PMID:11717424
- Ass1: Ass1<fold>/Ass1<fold>; Ass1<fold>/Ass1<fold> PMID:20724589; Ass1<bar>/Ass1<bar> PMID:20724589; 1 more
- Galnt11: Galnt11<tm1Kgth>/Galnt11<tm1Kgth> PMID:31740596
- Lig4: Lig4<tm2.1Fwa>/Lig4<tm2.1Fwa> PMID:20133615
- Pcsk1: Pcsk1<em2Irli>/Pcsk1<em2Irli> PMID:35245347
- Samd9l: Samd9l<tm1Homy>/Samd9l<tm1Homy> PMID:24029230; Samd9l<tm1Homy>/Samd9l<+> PMID:24029230
- Pdgfra (platelet derived growth factor receptor, alpha polypeptide): Pdgfra<tm6Sor>/Pdgfra<tm6Sor> PMID:11782318
- inad: inad/inad PMID:15859351
- Atp1a3: Atp1a3<Myk>/Atp1a3<+> PMID:19666602; Atp1a3<Myk>/Atp1a3<tm1Ling> PMID:19666602; Atp1a3<tm1Ute>/Atp1a3<+> PMID:25523819; 1 more
- Gnai2: Gnai2<tm1Lbi>/Gnai2<tm1Lbi> PMID:7663509; Gnai2<tm1Lbi>/Gnai2<tm1Lbi> PMID:8613481; Gnai2<tm1Lbi>/Gnai2<tm1Lbi> PMID:14612574; 1 more
- Cdkn1a (cyclin dependent kinase inhibitor 1A): Cdkn1a<tm1Led>/Cdkn1a<tm1Led> PMID:11970874; Cdkn1a<tm1Tyj>/Cdkn1a<tm1Tyj> PMID:10655105
- Cbx2: Cbx2<tm1Cim>/Cbx2<tm1Cim> PMID:9043087; Cbx2<tm1Ykf>/Cbx2<tm1Ykf> PMID:9641679
- Mtss1: Mtss1<Gt(CSC156)Byg>/Mtss1<Gt(CSC156)Byg> PMID:22081072; Mtss1<tm1Pla>/Mtss1<tm1Pla> PMID:21406566; Mtss1<Gt(CSC156)Byg>/Mtss1<+> PMID:22081072
- Myl2: Myl2<tm2.1Chen>/Myl2<tm2.1Chen> PMID:22426213
- Sh3bp2: Sh3bp2<tm1Bjro>/Sh3bp2<tm1Bjro> PMID:17218256
- tsl: tsl/tsl
- Itga11: Itga11<tm1Dgul>/Itga11<tm1Dgul> PMID:17420280
- Tnfaip3: Tnfaip3<tm1Ama>/Tnfaip3<tm1Ama> PMID:11009421
- Asl (argininosuccinate lyase): Asl<tm1Brle>/Asl<tm1Brle> PMID:22081021
- Pgc: Pgc<em1Hcz>/Pgc<em1Hcz> PMID:37291517
- Otc: Otc<spf>/Y PMID:8750014
- Nek1: Nek1<kat>/Nek1<kat> PMID:9070925; Nek1<kat>/Nek1<kat> PMID:10589692; Nek1<kat-2J>/Nek1<kat-2J> PMID:10589692
- Akt1: Akt1<tm1Nhy>/Akt1<tm1Nhy> PMID:11544177
- Mdm2: Mdm2<tm3.1Glo>/Mdm2<tm3.1Glo> PMID:20832750
- dde: dde/dde
- Cripto: Cripto<tm1Mms>/Cripto<tm2Mms> PMID:16291788; Cripto<tm2Mms>/Cripto<tm2.1Mms> PMID:16291788
- Opa3: Opa3<m1Votr>/Opa3<m1Votr> PMID:18222992
- Fzr1: Fzr1<tm1.1Mama>/Fzr1<+> PMID:18552834
- Tnnt2: Tnnt2<tm2Mmto>/Tnnt2<tm2Mmto> PMID:17556660; Tnnt2<tm2Mmto>/Tnnt2<+> PMID:17556660; Tnnt2<tm2.1Feah>/Tnnt2<+> PMID:27936050
- Asph: Asph<tm1Egk>/Asph<tm1Egk> PMID:17224479
- Efnb2 (ephrin B2): Efnb2<tm5.1Kln>/Efnb2<tm5.1Kln> PMID:15687262; Efnb2<tm2.1Henk>/Efnb2<tm2.1Henk> PMID:21539827; Efnb2<tm3.1Henk>/Efnb2<tm3.1Henk> PMID:21539827
- Runx2: Runx2<tm1Ldq>/Runx2<tm1Ldq> PMID:15007057
- uns (unsteady): uns/uns
- Dnajc5: Dnajc5<tm1Sud>/Dnajc5<tm1Sud> PMID:15091340
- Irag1: Irag1<tm1Jens>/Irag1<tm1Jens> PMID:15483626; Irag1<tm2.1Jens>/Irag1<tm2.1Jens> PMID:20080989
- Bloc1s6: Bloc1s6<pa>/Bloc1s6<pa> PMID:10193444
- Pdss2: Pdss2<kd>/Pdss2<kd> PMID:5098070
- Xdh: Xdh<tm1Mrc>/Xdh<tm1Mrc> PMID:12502743; Xdh<tm1Fink>/Xdh<tm1Fink> PMID:19667249; Xdh<renf>/Xdh<renf> PMID:23024809
- Zeb1: Zeb1<tm1Yhi>/Zeb1<tm1Yhi> PMID:18467597
- Stim2: Stim2<tm1.1Rao>/Stim2<tm1.1Rao> PMID:18327260; Stim2<tm1Beni>/Stim2<tm1Beni> PMID:19843959
- F3: F3<tm1Dwr>/F3<tm1Dwr> PMID:15961065; F3<tm1Dwr>/F3<+> PMID:15961065
- Ttc7: Ttc7<fsn>/Ttc7<fsn> PMID:16093647; Ttc7<fsn>/Ttc7<fsn-Jic> PMID:16093647
- Pla2g6: Pla2g6<tm1Tsu>/Pla2g6<tm1Tsu> PMID:18305254; Pla2g6<m1Sein>/Pla2g6<m1Sein> PMID:19893029; Pla2g6<m1J>/Pla2g6<m1J> PMID:22442204
- Cyp2c70: Cyp2c70<em1Utr>/Cyp2c70<em1Utr> PMID:31645370
- Asxl1: Asxl1<tm1.1Mjxu>/Asxl1<tm1.1Mjxu> PMID:24255920; Asxl1<tm1.1Mjxu>/Asxl1<+> PMID:24255920
- Cldn4: Cldn4<tm1.1Yham>/Cldn4<tm1.1Yham> PMID:23284964
- Acvrl1 (activin A receptor, type II-like 1): Acvrl1<tm1Enl>/Acvrl1<+> PMID:12588795
- Mcm3: Mcm3<tm1.1Geno>/Mcm3<+> PMID:26456157; Mcm3<tm1.2Geno>/Mcm3<+> PMID:26456157
- Abcg5: Abcg5<trac>/Abcg5<trac> PMID:19846887
- Mrpl3: Mrpl3<dcr>/Mrpl3<dcr> PMID:21217823
- Cdc73: Cdc73<Gt(RRE190)Byg>/Cdc73<+> PMID:28288139
- Ntrk1: Ntrk1<tm1Bbd>/Ntrk1<tm1Bbd> PMID:8145823; Ntrk1<tm2(Ntrk3)Apat>/Ntrk1<tm2(Ntrk3)Apat> PMID:15247919
- Lgr4: Lgr4<tm1.2Knis>/Lgr4<tm1.2Knis> PMID:16785743
- Cav1 (caveolin 1, caveolae protein): Cav1<tm1Mls>/Cav1<tm1Mls> PMID:14690422
- Rasal2: Rasal2<Gt(463C12)Cmhd>/Rasal2<Gt(463C12)Cmhd> PMID:24029233
- Ace: Ace<tm7Keb>/Ace<tm7Keb> PMID:15331425
- Nlrp1a: Nlrp1a<Neut1>/Nlrp1a<Neut1> PMID:23219391
- Htra2: Htra2<mnd2>/Htra2<mnd2> PMID:8325640; Htra2<tm1Jdo>/Htra2<tm1Jdo> PMID:15509788; Htra2<tm1.2Hohj>/Htra2<tm1.2Hohj> PMID:25531304
- Itgb2: Itgb2<tm1Bay>/Itgb2<tm1Bay> PMID:15231732
- Wt1: Wt1<tm1Vih>/Wt1<+> PMID:15509792; Wt1<tm1.1Lahe>/Wt1<+> PMID:19797313
- Fn1: Fn1<tm1Feb>/Fn1<tm1Feb> PMID:12847088; Fn1<tm2Feb>/Fn1<tm2Feb> PMID:12847088
- Ro60: Ro60<tm1Woln>/Ro60<tm1Woln> PMID:12788971
- Cnr1: Cnr1<tm1Zim>/Cnr1<tm1Zim> PMID:10318961
- Pdcd1: Pdcd1<tm1Hon>/Pdcd1<tm1Hon> PMID:11209085
- Cln8: Cln8<mnd>/Cln8<mnd> PMID:10191135
- Nlk: Nlk<tm1Tbo>/Nlk<tm1Tbo> PMID:11745377; Nlk<Gt(RRJ297)Byg>/Nlk<Gt(XN619)Byg> PMID:23719801
- Ndrg1 (N-myc downstream regulated gene 1): Ndrg1<tm1Myta>/Ndrg1<tm1Myta> PMID:21303696; Ndrg1<str>/Ndrg1<str> PMID:21303696
- Lpin1: Lpin1<fld>/Lpin1<fld> PMID:2050689
- Bsn: Bsn<tm1Gund>/Bsn<tm1Gund> PMID:12628169
- Hyal2: Hyal2<tm1.1Bfla>/Hyal2<tm1.1Bfla> PMID:18772348
- Fgfr2 (fibroblast growth factor receptor 2): Fgfr2<tm3.1Cxd>/Fgfr2<+> PMID:18242159
- En1 (engrailed 1): En1<tm4(en)Alj>/En1<tm4(en)Alj> PMID:9778510; En1<tm5(en)Alj>/En1<tm5(en)Alj> PMID:9778510
- Trms: Trms/Trms<+>
- Csrp3: Csrp3<tm1.1Rkn>/Csrp3<+> PMID:20044516; Csrp3<tm1.1Rkn>/Csrp3<tm1.1Rkn> PMID:20044516
- Bpnt1: Bpnt1<tm1Yrk>/Bpnt1<tm1Yrk> PMID:23479625
- Tert: Tert<tm2.1Rdp>/Tert<tm2.1Rdp> PMID:21113150
- B4galt1: B4galt1<tm1Yiw>/B4galt1<tm1Yiw> PMID:9155011
- Tnfrsf13b: Tnfrsf13b<tm1Vmd>/Tnfrsf13b<tm1Vmd> PMID:12594954
- Kirrel1: Kirrel1<Gt(VICTR20)20Lex>/Kirrel1<Gt(VICTR20)20Lex> PMID:11416156
- Hsd11b2: Hsd11b2<tm1Yko>/Hsd11b2<tm1Yko> PMID:10074485
- Sgcg: Sgcg<tm1Mcn>/Sgcg<tm1Mcn> PMID:9732288; Sgcg<tm1Oza>/Sgcg<tm1Oza> PMID:12609501
- Tns2 (tensin 2): Tns2<nph>/Tns2<nph> PMID:2806394
- Helt: Helt<tm1Wrst>/Helt<tm1Wrst> PMID:16968817
- Srgap3: Srgap3<tm1.1Zi>/Srgap3<tm1.1Zi> PMID:22820399
- Bckdk: Bckdk<Gt(VICT48)710Lex>/Bckdk<Gt(VICT48)710Lex> PMID:16875466
- Kit: Kit<tm2Bsm>/Kit<+> PMID:12754375; Kit<tm3Ber>/Kit<tm3Ber> PMID:15067126; Kit<tm1Shta>/Kit<tm1Shta> PMID:18098338; 2 more
- Sptb: Sptb<ja>/Sptb<ja> PMID:9373273
- Atxn7: Atxn7<tm1Hzo>/Atxn7<tm1Hzo> PMID:12575948; Atxn7<tm1Hzo>/Atxn7<+> PMID:12575948; Atxn7<tm1Hzo>/Atxn7<+> PMID:16494529; 2 more
- Sirt1: Sirt1<tm1Mcby>/Sirt1<tm1Mcby> PMID:18987333
- Muc2: Muc2<wnn>/Muc2<wnn> PMID:18318598; Muc2<eey>/Muc2<eey> PMID:18318598
- Golm1: Golm1<Gt(KST273)Byg>/Golm1<Gt(KST273)Byg> PMID:18830387
- Tgfb1: Tgfb1<tm1N>/Tgfb1<tm1N> PMID:8421714; Tgfb1<tm1Rif>/Tgfb1<tm1Rif> PMID:19022904; Tgfb1<tm1(Tgfb3)Kul>/Tgfb1<tm1(Tgfb3)Kul> PMID:24056369
- Hmbs: Hmbs<tm1.1Rjde>/Hmbs<tm1.1Rjde> PMID:30615115; Hmbs<tm1.1Rjde>/Hmbs<tm2.1Rjde> PMID:30615115
- aol: aol/aol PMID:9606425
- Eaf2: Eaf2<tm1Zhow>/Eaf2<tm1Zhow> PMID:17873910
- Satb1: Satb1<em1Zfa>/Satb1<em1Zfa> PMID:28319097
- Ca12: Car12<Tn(sb-T2/GT2/tTA)4563.1Dla>/Car12<Tn(sb-T2/GT2/tTA)4563.1Dla> PMID:16800892
- Smarcad1: Smarcad1<tm1Gos>/Smarcad1<tm1Gos> PMID:10415348
- Golga2: Golga2<tm1.2Baos>/Golga2<tm1.2Baos> PMID:28028212; Golga2<tm1.2Baos>/Golga2<tm1.2Baos> PMID:28055014
- Tax1bp1: Tax1bp1<tm1Ktj>/Tax1bp1<tm1Ktj> PMID:18239685
- Dbh: Dbh<tm1Rpa>/Dbh<tm1Rpa> PMID:7715704
- Gy: Gy/Y PMID:3460077
- Cfh: Cfh<tm1Mbo>/Cfh<tm1Mbo> PMID:12091909; Cfh<tm1.1Song>/Cfh<tm1.1Song> PMID:28057640
- Senp2: Senp2<tm1Eyeh>/Senp2<tm1Eyeh> PMID:25189211
- Notch3: Notch3<hpbk>/Notch3<hpbk>
- Pfdn1: Pfdn1<Gt(GTR1.3)1Rul>/Pfdn1<Gt(GTR1.3)1Rul> PMID:18566413
- App: App<tm1Ini>/App<+> PMID:15147316
- Inhba: Inhba<tm2Zuk>/Inhba<tm2Zuk> PMID:10932194; Inhba<tm1Zuk>/Inhba<tm2Zuk> PMID:10932194
- Muc5b: Muc5b<tm1.2Evns>/Muc5b<tm1.2Evns> PMID:24317696
- Qki: Qki<e5>/Qki<e5> PMID:16245024
- Mocos: Mocos<em2(IMPC)Ics>/Mocos<em2(IMPC)Ics> PMID:35372998
- Lgi1: Lgi1<tm1Mafu>/Lgi1<tm1Mafu> PMID:20133599
- Pcsk2: Pcsk2<tm1Dfs>/Pcsk2<tm1Dfs> PMID:24456331
- Slc17a5: Slc17a5<tm1Lex>/Slc17a5<tm1Lex>
- Pdcd4: Pdcd4<tm1Yhcn>/Pdcd4<tm1Yhcn> PMID:17114484
- Pdgfa: Pdgfa<tm1Cbet>/Pdgfa<tm1Cbet> PMID:8681381
- Prkg1: Prkg1<tm1Naw>/Prkg1<tm1Naw> PMID:11786513; Prkg1<tm2.1Naw>/Prkg1<tm2.1Naw> PMID:17901360
- Cln6: Cln6<nclf>/Cln6<nclf> PMID:9600738
- Trex1: Trex1<tm1Tld>/Trex1<tm1Tld> PMID:15254239; Trex1<tm1Tld>/Trex1<tm1Tld> PMID:22284419; Trex1<tm1.1Fwpe>/Trex1<tm1.1Fwpe> PMID:25848017; 2 more
- Ugt8a: Ugt8a<tm1Pop>/Ugt8a<tm1Pop> PMID:8706126; Ugt8a<tm1Wst>/Ugt8a<tm1Wst> PMID:8917582
- Vip: Vip<tm1Clw>/Vip<tm1Clw> PMID:17309917
- Msh2: Msh2<tm1Mak>/Msh2<tm1Mak> PMID:7550317; Msh2<tm1Wed>/Msh2<tm1Wed> PMID:14744764; Msh2<tm1Whl>/Msh2<tm1Whl> PMID:12234974; 5 more
- Npr2: Npr2<cn>/Npr2<cn> PMID:5713631; Npr2<tm1Gar>/Npr2<tm1Gar> PMID:15572448
- Ccr10: Ccr10/Cntnap1<tm1Bhat>/Ccr10/Cntnap1<tm1Bhat> PMID:11395000
- Strbp: Strbp<Gt(pGT1.8geo)8Pgr>/Strbp<Gt(pGT1.8geo)8Pgr> PMID:11336498
- Foxp2: Foxp2<N549K>/Foxp2<N549K> PMID:18328704; Foxp2<R552H>/Foxp2<R552H> PMID:18328704; Foxp2<S321X>/Foxp2<S321X> PMID:18328704
- Eps15l1: Eps15l1<tm1.1Noff>/Eps15l1<tm1.1Noff> PMID:30692166
- Nherf1: Nherf1<tm1Ssl>/Nherf1<tm1Ssl> PMID:12169661; Nherf1<tm1Geo>/Nherf1<tm1Geo> PMID:15591354
- Reln: Reln<rl>/Reln<rl> PMID:4644329; Reln<rl-7J>/Reln<rl-7J>; Reln<rl-8J>/Reln<rl-8J>
- l4Jus25: l4Jus25/l4Jus25 PMID:19267930
- Tyro3: sky/sky
- Cdkn1b: Cdkn1b<tm1Mlf>/Cdkn1b<tm1Mlf> PMID:8646781; Cdkn1b<tm2.1Mlf>/Cdkn1b<tm2.1Mlf> PMID:16537495; Cdkn1b<tm3Mlf>/Cdkn1b<tm3Mlf> PMID:16537495
- Pkd1: Pkd1<tm1Djmp>/Pkd1<tm1Djmp> PMID:15496422; Pkd1<tm1Hung>/Pkd1<tm1Hung> PMID:16400024; Pkd1<tm1.1Fqi>/Pkd1<tm1.1Fqi> PMID:18003909; 1 more
- Klf8: Klf8<Gt(AD0101)Wtsi>/Y PMID:23716600; Klf8<Gt(AD0101)Wtsi>/Klf8<Gt(AD0101)Wtsi> PMID:23716600; Klf8<Gt(AD0101)Wtsi>/Klf8<+> PMID:23716600
- Tpbg: Tpbg<tm1Plst>/Tpbg<tm1Plst> PMID:20376365
- Nfkb1: Nfkb1<tm1Brv>/Nfkb1<tm1Brv> PMID:9529315; Nfkb1<tm1Bal>/Nfkb1<tm1Bal> PMID:7834752
- Idua: Idua<tm1Efn>/Idua<tm1Efn> PMID:15979918; Idua<tm1Clk>/Idua<tm1Clk> PMID:9660052; Idua<tm1.1Kmke>/Idua<tm1.1Kmke> PMID:19751987
- Crebbp: Crebbp<tm1.1Ltz>/Crebbp<+> PMID:15452871
- Dnaaf11: Dnaaf11<tm1.2Hmd>/Dnaaf11<tm1.2Hmd> PMID:27353389
- Kif6 (kinesin family member 6): Kif6<em1Rgray>/Kif6<em1Rgray> PMID:30475797
- C9orf72: C9orf72<tm1Lagi>/C9orf72<tm1Lagi> PMID:27112497; C9orf72<tm1Eggn>/C9orf72<tm1Eggn> PMID:27412785; C9orf72<tm1.1Eggn>/C9orf72<tm1.1Eggn> PMID:27412785; 1 more
- Foxa2 (forkhead box A2): Foxa2<tm1Jrt>/Foxa2<+> PMID:8069909
- Inha: Inha<tm1Bay>/Inha<tm1Bay> PMID:12855748
- Lipa: Lipa<tm1Hodu>/Lipa<tm1Hodu> PMID:11290820
- Cntnap1: Ccr10/Cntnap1<tm1Bhat>/Ccr10/Cntnap1<tm1Bhat> PMID:11395000; Cntnap1<tm1Bhat>/Cntnap1<tm1Bhat> PMID:16551741
- Slc7a7: Slc7a7<Gt(OST41878)Lex>/Slc7a7<Gt(OST41878)Lex> PMID:17376816
- Lhx3: Lhx3<tm1.1Sjr>/Lhx3<tm1.1Sjr> PMID:21149718
- Prdm2 (PR domain containing 2, with ZNF domain): Prdm2<tm1Shg>/Prdm2<tm1Shg> PMID:11544182; Prdm2<tm1Shg>/Prdm2<+> PMID:11544182
- Agpat1: Agpat1<tm1Garg>/Agpat1<tm1Garg> PMID:28973305
- Dazap1: Dazap1<tm1Pyen>/Dazap1<tm1Pyen> PMID:18669443; Dazap1<tm1.2Pyen>/Dazap1<tm1.2Pyen> PMID:18669443
- urehr1: urehr1/urehr1 PMID:17264314
- Zc3h12a: Zc3h12a<tm1Aki>/Zc3h12a<tm1Aki> PMID:19322177; Zc3h12a<tm1Fum>/Zc3h12a<tm1Fum> PMID:21115689
- Kcnab2: Kcnab2<tm1Kmc>/Kcnab2<tm1Kmc> PMID:11825900; Kcnab2<tm1Kmc>/Kcnab2<tm1Kmc> PMID:15720404
- Il10: Il10<tm1Cgn>/Il10<tm1Cgn> PMID:8402911
- Fhit: Fhit<tm1Hbn>/Fhit<tm1Hbn> PMID:11517343; Fhit<tm1Hbn>/Fhit<+> PMID:11517343
- Tnip1: Tnip1<tm1.1Pcoh>/Tnip1<tm1.1Pcoh> PMID:21606507; Tnip1<tm1.2Pcoh>/Tnip1<tm1.2Pcoh> PMID:21606507; Tnip1<Gt(E059E05)Wrst>/Tnip1<Gt(E059E05)Wrst> PMID:22011580
- Zdhhc13: Zdhhc13<skc4>/Zdhhc13<skc4> PMID:20548961
- Rgn: Rgn<tm1Aish>/Y PMID:14975739
- Mcm2 (minichromosome maintenance complex component 2): Mcm2<tm1(cre/ERT2)Scpr>/Mcm2<tm1(cre/ERT2)Scpr> PMID:17717065
- Kif26a: Kif26a<tm1.1Noh>/Kif26a<tm1.1Noh> PMID:19914172
- Slc30a10: Slc30a10<tm1.1Sommu>/Slc30a10<tm1.1Sommu> PMID:28461334
- Gcg (glucagon): Gcg<tm1Yhys>/Gcg<tm1Yhys> PMID:19819987
- Ptch1: Ptch1<tm1Mps>/Ptch1<+> PMID:16849540; Ptch1<tm1.1Hahn>/Ptch1<+> PMID:19321799
- cls: cls/cls
- Spry1 (sprouty RTK signaling antagonist 1): Spry1<tm1.1Jdli>/Spry1<tm1.1Jdli> PMID:15691764
- Arhgap1: Arhgap1<tm1Yizh>/Arhgap1<tm1Yizh> PMID:17227869
- Ctsd: Ctsd<tm1Cptr>/Ctsd<tm1Cptr> PMID:11567042
- Cd47: Cd47<tm1Fpl>/Cd47<tm1Fpl> PMID:11986200
- Trpc3: Trpc3<Mwk>/Trpc3<Mwk> PMID:19351902
- Wipf1: Wipf1<tm1Geha>/Wipf1<tm1Geha> PMID:17086554
- Jak3: Jak3<wil>/Jak3<wil>
- Serp1: Serp1<tm1Hori>/Serp1<tm1Hori> PMID:16705175
- Il2: Il2<tm1Hor>/Il2<tm1Hor> PMID:8402910; Il2<tm1Hor>/Il2<tm1Hor> PMID:7489743
- Fbxo4: Fbxo4<tm1.1Jadi>/Fbxo4<+> PMID:21911473; Fbxo4<tm1.1Jadi>/Fbxo4<tm1.1Jadi> PMID:21911473
- Trim54: Trim54<tm1Eno>/Trim54<tm1Eno> PMID:17360532
- epi: epi/? PMID:4782672
- Clp1: Clp1<tm1.1Pngr>/Clp1<tm1.1Pngr> PMID:23474986
- Bicc1: Bicc1<jcpk-bpk>/Bicc1<jcpk-bpk> PMID:8476712; Bicc1<m1Btlr>/Bicc1<m1Btlr>
- Htr3a: Htr3a<tm1Ckn>/Htr3a<tm1Ckn> PMID:15201326; Htr3a<tm1Ckn>/Htr3a<+> PMID:15201326
- Gan: Gan<tm1Yany>/Gan<tm1Yany> PMID:16565160
- Kif27: Kif27<Gt(OST441915)Lex>/Kif27<Gt(OST441915)Lex> PMID:21746835
- Cavin3: Cavin3<tm1Pemi>/Cavin3<tm1Pemi> PMID:24069528
- Gabrb3: Gabrb3<tm1Geh>/Gabrb3<tm1Geh> PMID:9108119
- Inpp4a: Inpp4a<tm1Tsak>/Inpp4a<tm1Tsak> PMID:20463662
- Rad23b: Rad23b<tm1Gvh>/Rad23b<tm1Gvh> PMID:11809813
- Hr: Hr<rhsl>/Hr<rhsl> PMID:15955095
- Gnao1: Gnao1<tm1Lbi>/Gnao1<tm1Lbi> PMID:9501252; Gnao1<tm1Ejne>/Gnao1<tm1Ejne> PMID:9050846; Gnao1<tm2.1Rneu>/Gnao1<+> PMID:24700286; 1 more
- Icam1 (intercellular adhesion molecule 1): Icam1<tm1Bay>/Icam1<tm1Bay> PMID:15231732
- Zbtb20: Zbtb20<Tg(PDGFB-APPSwInd)20Lms>/0 PMID:14687544; Zbtb20<tm1.1Wpjz>/Zbtb20<tm1.1Wpjz> PMID:19273596; Zbtb20<tm1Stoy>/Zbtb20<tm1Stoy> PMID:22689450
- Tpt1 (tumor protein, translationally-controlled 1): Tpt1<tm1Kefu>/Tpt1<tm1Kefu> PMID:19364479
- Myc: Myc<tm1Lbox>/Myc<tm1Lbox> PMID:15687498; Myc<tm1Lbox>/Myc<+> PMID:15687498
- Anp32b: Anp32b<tm1Mak>/Anp32b<tm1Mak> PMID:21636789; Anp32b<tm1Mak>/Anp32b<tm1Mak> PMID:26558540
- Clcn3: Clcn3<tm1Suc>/Clcn3<tm1Suc> PMID:12059962; Clcn3<tm1Lamb>/Clcn3<tm1Lamb> PMID:12470859; Clcn3<tm1Tjj>/Clcn3<tm1Tjj> PMID:11182090
- Slc30a5: Slc30a5<tm1Ynak>/Slc30a5<tm1Ynak> PMID:12095919
- Sult4a1: Sult4a1<em1Uab>/Sult4a1<em1Uab> PMID:29109113; Sult4a1<em2Uab>/Sult4a1<em2Uab> PMID:29109113
- Mir199a-2: Mir199a-2<tm1Kinn>/Mir199a-2<tm1Kinn> PMID:26344767
- Hip1: Hip1<tm1Hay>/Hip1<tm1Hay> PMID:12839988
- Ccdc85c: Ccdc85c<hhy>/Ccdc85c<hhy> PMID:15283996
- Gap43: Gap43<tm1Mcf>/Gap43<tm1Mcf> PMID:7859286
- Slc26a3: Slc26a3<tm1Sole>/Slc26a3<tm1Sole> PMID:17001077
- Fkbp1b: Fkbp1b<tm1Amks>/Fkbp1b<tm1Amks> PMID:12837242
- Abl1: Abl1<m1>/Abl1<m1> PMID:2065353
- Gpt2: Gpt2<tm1a(KOMP)Wtsi>/Gpt2<tm1a(KOMP)Wtsi> PMID:27601654
- E330023G01Rik: E330023G01Rik<Tn(pb-Act-RFP)1.1Zhu>/E330023G01Rik<Tn(pb-Act-RFP)1.1Zhu> PMID:24565867
- Eng: Eng<tm1Mle>/Eng<+> PMID:10562296
- Usp14: Usp14<ax-J>/Usp14<ax-J>; Usp14<nmf375>/Usp14<nmf375> PMID:24358326; Usp14<ax-J>/Usp14<ax-J> PMID:24358326
- Chrnb2: Chrnb2<tm1.1Cont>/Chrnb2<tm1.1Cont> PMID:20603624
- Ntrk3: Ntrk3<tm1Bbd>/Ntrk3<tm1Bbd> PMID:8145824
- Ppt1 (palmitoyl-protein thioesterase 1): Ppt1<tm1Hof>/Ppt1<tm1Hof> PMID:11717424; Ppt1<tm1Aj>/Ppt1<tm1Aj> PMID:15649713; Ppt1<tm1Hof>/Ppt1<tm1Hof> PMID:22031903
- Ing1: Ing1<tm1Avg>/Ing1<tm1Avg> PMID:16170338
- Coq9: Coq9<tm1.1Lcl>/Coq9<tm1.1Lcl> PMID:23255162
- Gulo: Gulo<sfx-2J>/Gulo<sfx-2J>; Gulo<tm1Mae>/Gulo<tm1Mae> PMID:10639167; Gulo<tm1Mae>/Gulo<tm1Mae> PMID:20410296
- Ppp1r13l: Ppp1r13l<woe2>/Ppp1r13l<woe2> PMID:22928477; Ppp1r13l<tm1.1Xlu>/Ppp1r13l<tm1.1Xlu> PMID:25691752; Ppp1r13l<tm1.1Xlu>/Ppp1r13l<+> PMID:25691752
- Mthfr: Mthfr<tm1Rzn>/Mthfr<tm1Rzn> PMID:11181567
- Thra: Thra<tm1Syc>/Thra<+> PMID:11734632
- Jhy: Jhy<Tg(Dlk1-lacZ)#aJvs>/Jhy<Tg(Dlk1-lacZ)#aJvs> PMID:23906841
- Nodal: Nodal<tm2Rob>/Nodal<tm2Rob> PMID:12091315
- Abcb1a: Abcb1a<mds>/Abcb1a<mds> PMID:11003697
- Map1b: Map1b<tm1Rak>/Map1b<+> PMID:8577753
- Arid4a: Arid4a<tm1Alb>/Arid4a<tm1Alb> PMID:18728284
- Lmx1a (LIM homeobox transcription factor 1 alpha): Lmx1a<dr-sst>/Lmx1a<dr-sst>
- Slc7a10: Slc7a10<tm1Dgen>/Slc7a10<tm1Dgen> PMID:17432963
- Cdkn2b: Cdkn2b<tm1Bbd>/Cdkn2b<tm1Bbd> PMID:10880462
- Cftr: Cftr<tm1Cam>/Cftr<tm1Cam> PMID:1355249; Cftr<tm1Unc>/Cftr<tm1Unc> PMID:1380723; Cftr<tm2Cam>/Cftr<tm2Cam> PMID:7545494; 4 more
- Slc19a2: Slc19a2<tm1Gelb>/Slc19a2<tm1Gelb> PMID:12393806
- Fgf23 (fibroblast growth factor 23): Fgf23<tm1Tyam>/Fgf23<tm1Tyam> PMID:14966565; Fgf23<tm1Blan>/Fgf23<tm1Blan> PMID:15579309; Fgf23<tm1Sliu>/Fgf23<tm1Sliu> PMID:16449303; 1 more
- Pax6: Pax6<Sey-4H>/Pax6<+> PMID:17660683
- Hpse2: Hpse2<Gt(OST411605)Lex>/Hpse2<Gt(OST411605)Lex> PMID:25510506
- Col1a1: Col1a1<tm1Bst>/Col1a1<tm1Bst> PMID:14630726; Col1a1<tm1(tetO-Lin28a)Gqda>/Col1a1<+> PMID:20512147
- Lama2: Lama2<tm1Eeng>/Lama2<tm1Eeng> PMID:9710454; Lama2<dy>/Lama2<dy> PMID:16589799; Lama2<tm1Stk>/Lama2<tm1Stk> PMID:9326364; 3 more
- Clec1b (C-type lectin domain family 1, member b): Clec1b<tm1.2Arte>/Clec1b<tm1.2Arte> PMID:20695981; Clec1b<tm1.2Arte>/Clec1b<tm1.2Arte> PMID:22186994
- Cd151: Cd151<tm1Lka>/Cd151<tm1Lka> PMID:18787104
- Egfr: Egfr<tm2(EGFR)Wag>/Egfr<tm2(EGFR)Wag> PMID:12925580
- ssl: ssl/ssl
- Rps21: Rps21<em1Utr>/Rps21<+> PMID:33949947
- Fads1: Fads1<Gt(IST11525H2)Tigm>/Fads1<Gt(IST11525H2)Tigm> PMID:22534642
- Matr3: Matr3<em1Tcp>/Matr3<em1Tcp> PMID:33082323
- Papss2: Papss2<bm>/Papss2<bm> PMID:5713631
- Ebf1: Ebf1<tm1Rug>/Ebf1<tm1Rug> PMID:7542362; Ebf1<tm1Rug>/Ebf1<tm1Rug> PMID:19130908
- Cnp: Cnp<tm1(cre)Kan>/Cnp<tm1(cre)Kan> PMID:12590258
- Acta1: Acta1<tm1Hrd>/Acta1<+> PMID:22067542
- l4Jus31: l4Jus31/l4Jus31 PMID:19267930
- Sox1: Sox1<tm1Vep>/Sox1<tm1Vep> PMID:9512512; Sox1<tm2Vep>/Sox1<tm2Vep> PMID:15882093
- Gfi1: Gfi1<tm1Tmo>/Gfi1<tm1Tmo> PMID:11810106; Gfi1<tm1Sho>/Gfi1<tm1Sho> PMID:12441305
- Stam: Stam<tm1Sug>/Stam<tm1Sug> PMID:11340172
- Itgb3: Itgb3<tm1Hyn>/Itgb3<tm1Hyn> PMID:9916135
- Hspg2: Hspg2<tm1.1Soni>/Hspg2<tm1.1Soni> PMID:18647752
- Trp73: Trp73<tm1Mak>/Trp73<tm1Mak> PMID:18805989; Trp73<tm1Fmc>/Trp73<+> PMID:15837625; Trp73<tm1Fmc>/Trp73<tm1Fmc> PMID:15837625
- Cd22: Cd22<tm1Msn>/Cd22<tm1Msn> PMID:10209047
- Rpl5: Rpl5<Skax23-Jus>/Rpl5<+> PMID:34464976
- Mta2: Mta2<tm1.1Yzha>/Mta2<tm1.1Yzha> PMID:18353770
- Tgfbi (transforming growth factor, beta induced): Tgfbi<tm1Zhao>/Tgfbi<tm1Zhao> PMID:19117985
- Csf1: Csf1<op>/Csf1<op> PMID:1262696
- Aifm1: Aifm1<Hq>/Aifm1<Hq> PMID:18791645; Aifm1<Hq>/Y PMID:18791645
- Il2rb: Il2rb<tm1Mak>/Il2rb<tm1Mak> PMID:7770771; Il2rb<tm1Mak>/Il2rb<tm1Mak> PMID:12196288
- Cacna1a: Cacna1a<tm1Fcr>/Cacna1a<tm1Fcr> PMID:11344116; Cacna1a<Wb>/Cacna1a<Wb> PMID:17376154; Cacna1a<Tg-5J>/Cacna1a<Tg-5J> PMID:18597946; 3 more
- Rfx4: Rfx4<Tg(Myh6-CYP2J2)Tr5Dcz>/Rfx4<+> PMID:12925582
- Mir128-2: Mir128-2<tm1.2Ans>/Mir128-2<tm1.2Ans> PMID:24311694
- Pten (phosphatase and tensin homolog): Pten<tm1Rps>/Pten<+> PMID:9990064
- Ophn1: Ophn1<tm1Bill>/Y PMID:17728457
- Clpp: Clpp<Gt(IST11134F10)Tigm>/Clpp<Gt(IST11134F10)Tigm> PMID:23851121; Clpp<Gt(IST13563G11)Tigm>/Clpp<Gt(IST13563G11)Tigm> PMID:23851121
- Actg1: Actg1<tm1.1Erv>/Actg1<tm1.1Erv> PMID:19497859
- Gng3: Gng3<tm1.1Rbs>/Gng3<tm1.1Rbs> PMID:15314181
- Vti1b: Vti1b<tm1Gfvm>/Vti1b<tm1Gfvm> PMID:12861006
- Chd2: Chd2<Gt(RRBO46)Byg>/Chd2<+> PMID:16810678
- Cebpb: Cebpb<tm1Vpo>/Cebpb<tm1Vpo> PMID:7744000
- Polg: Polg<tm1.1Lrsn>/Polg<tm1.1Lrsn> PMID:15164064; Polg<tm1Prol>/Polg<tm1Prol> PMID:16020738; Polg<tm1Jiha>/Polg<tm1Jiha> PMID:23418460; 1 more
- Mir9-2: Mir9-2<tm1Sia>/Mir9-2<tm1Sia> PMID:21368052
- Zfp423: Zfp423<tm1.2Ngc>/Zfp423<tm1.2Ngc> PMID:16943432; Zfp423<tm1Reed>/Zfp423<tm1Reed> PMID:17524391
- Gria2: Gria2<tm2Rsp>/Gria2<+> PMID:10195181
- Id4: Id4<tm1Fsky>/Id4<tm1Fsky> PMID:15882580; Id4<tm1Fsky>/Id4<tm1Fsky> PMID:20628571
- Aprt: Aprt<tm1Jat>/Aprt<tm1Jat> PMID:8643571; Aprt<tm1Dwm>/Aprt<tm1Dwm> PMID:8864750; Aprt<tm1Vri>/Aprt<tm1Vri> PMID:9776749
- Rnu2-8: Rnu2-8<nmf291>/Rnu2-8<nmf291> PMID:37027487
- Bcs1l: Bcs1l<tm1.1Levp>/Bcs1l<tm1.1Levp> PMID:21274865; Bcs1l<tm1.1Levp>/Bcs1l<tm1.1Levp> PMID:28424480
- Errfi1 (ERBB receptor feedback inhibitor 1): Errfi1<tm1Gvw>/Errfi1<tm1Gvw> PMID:16087873; Errfi1<tm1Kln>/Errfi1<tm1Kln> PMID:16648858; Errfi1<tm1.1Jwj>/Errfi1<tm1.1Jwj> PMID:17987665
- E2f3: E2f3<tm1Lees>/E2f3<tm1Lees> PMID:11909960
